# [pyruvate dehydrogenase (acetyl-transferring)]-phosphatase activity

Organism: Sus scrofa
Source: Gene Ontology annotations
Aspect: molecular function
Evidence codes: IBA biological aspect of ancestor; IEA electronic annotation

Catalysis of the reaction: O-phospho-L-seryl-[pyruvate dehydrogenase E1 alpha subunit] + H2O = L-seryl-[pyruvate dehydrogenase E1 alpha subunit] + phosphate.

Genes annotated directly (2):
- PDP1 (pyruvate dehydrogenase phosphatase catalytic subunit 1): enables, IEA; IBA
- PDP2 (pyruvate dehydrogenase phosphatase catalytic subunit 2): enables, IEA; IBA

Identifier: GO:0004741
Synonyms: [pyruvate dehydrogenase (lipoamide)] phosphatase activity; [pyruvate dehydrogenase (lipoamide)] phosphatase, intrinsic catalyst activity; pyruvate dehydrogenase (lipoamide) phosphatase activity
Parent terms: is a protein serine/threonine phosphatase activity
